GOBP_PROTEASOMAL_PROTEIN_CATABOLIC_PROCESS
Homo sapiens, MSigDB 2026.2.Hs, GO biological process

proteasomal protein catabolic process

Exact source: GO:0010498

Members (666):
ADRM1 AFG2B AGAP3 AKIRIN2 AKT1 ALAD AMBRA1 AMFR AMN1 ANAPC1 ANAPC10 ANAPC11 ANAPC13 ANAPC15 ANAPC16 ANAPC2 ANAPC4 ANAPC5 ANAPC7 ANKRD9 ANKZF1 APC APC2 APOE APPBP2
AQP11 ARAF ARHGAP5-AS1 ARIH2 ARMC5 ARMC8 ARRB1 ARRB2 ASB1 ASB11 ASB15 ASB16 ASB18 ASB2 ASB7 ASB9 ASCC2 ASCC3 ASPSCR1 ATE1 ATF6 ATXN3 ATXN3L AUP1 AXIN1
AXIN2 BAG2 BAG5 BAG6 BBS7 BCAP29 BCAP31 BFAR BIRC2 BMAL1 BRSK2 BTRC CALR CALR3 CAMLG CANX CAV1 CBFA2T3 CBX4 CCAR2 CCDC47 CCDC6 CCIN CCNF CDC16
CDC20 CDC20B CDC23 CDC26 CDC27 CDC34 CDK2 CEBPA CLGN CLOCK CLU COMMD1 COP1 CRBN CSNK1A1 CSNK1D CSNK1E CSNK2A1 CSNK2A2 CSNK2B CTNNB1 CUL1 CUL2 CUL3 CUL4A
CUL4B CUL5 CUL7 DAB2 DAB2IP DCAF1 DCAF11 DCAF12 DCAF13 DDA1 DDB1 DDI1 DDI2 DDIT3 DDRGK1 DERL1 DERL2 DERL3 DESI1 DET1 DMAC2 DNAAF4 DNAJB12 DNAJB2 DNAJB9
DNAJC10 DTL DTX1 DTX2 DTX3 DTX3L DTX4 DVL1 ECPAS ECRG4 ECSCR EDEM1 EDEM2 EDEM3 EIF3H ELOB ELOC ENC1 ERCC8 ERLEC1 ERLIN1 ERLIN2 F8A1 F8A2 F8A3
FAF1 FAF2 FAM8A1 FBH1 FBXL12 FBXL13 FBXL14 FBXL15 FBXL16 FBXL17 FBXL18 FBXL19 FBXL2 FBXL20 FBXL21P FBXL22 FBXL3 FBXL4 FBXL5 FBXL6 FBXL7 FBXL8 FBXO10 FBXO11 FBXO15
FBXO16 FBXO17 FBXO2 FBXO21 FBXO22 FBXO24 FBXO25 FBXO27 FBXO28 FBXO3 FBXO30 FBXO31 FBXO32 FBXO33 FBXO34 FBXO36 FBXO38 FBXO39 FBXO4 FBXO40 FBXO41 FBXO42 FBXO43 FBXO44 FBXO45
FBXO46 FBXO47 FBXO48 FBXO5 FBXO6 FBXO7 FBXO8 FBXO9 FBXW10 FBXW11 FBXW12 FBXW2 FBXW4 FBXW5 FBXW7 FBXW8 FBXW9 FEM1A FEM1B FEM1C FHIT FMR1 FOXF2 FOXRED2 FZR1
GABARAP GABARAPL2 GAN GET4 GID4 GID8 GIPC1 GLMN GNA12 GPX1 GSK3A GSK3B HAMP HECTD1 HECTD3 HERC2 HERPUD1 HFE HM13 HSP90AB1 HSP90B1 HSPA1A HSPA1B HSPA5 HSPBP1
HUWE1 IFI27 IPP ITCH IVNS1ABP JKAMP KAT2A KAT5 KBTBD12 KBTBD13 KBTBD2 KBTBD3 KBTBD4 KBTBD6 KBTBD7 KBTBD8 KCMF1 KCNE2 KCTD10 KCTD13 KCTD17 KCTD2 KCTD5 KDM2A KDM2B
KEAP1 KIF14 KLHDC1 KLHDC10 KLHDC2 KLHDC3 KLHL1 KLHL10 KLHL11 KLHL12 KLHL13 KLHL14 KLHL15 KLHL17 KLHL18 KLHL2 KLHL20 KLHL21 KLHL22 KLHL23 KLHL24 KLHL25 KLHL26 KLHL28 KLHL29
KLHL3 KLHL30 KLHL31 KLHL32 KLHL34 KLHL35 KLHL36 KLHL38 KLHL4 KLHL40 KLHL41 KLHL42 KLHL5 KLHL6 KLHL7 KLHL8 KLHL9 LAMP3 LMO7 LRRC58 LRRC75A LRRK2 LTN1 LZTR1 MAEA
MAN1A1 MAN1A2 MAN1B1 MAN1C1 MAP1A MAPK9 MARCHF6 MARCHF7 MARCHF8 MDM2 MIDN MIR128-1 MKLN1 MTA1 MTOR MYCBP2 N4BP1 NCCRP1 NDFIP1 NDFIP2 NEDD4L NEMF NEURL3 NFE2L2 NHLRC1
NHLRC3 NKD2 NOP53 NPLOC4 NR1D1 NSFL1C NUB1 NUDT15 NUPR1 OGT OPHN1 OS9 OSBPL7 PABIR1 PABIR2 PABIR3 PANO1 PAQR3 PARK7 PCBP2 PCNP PELI1 PEX10 PEX12 PHF20L1
PIAS1 PINK1 PJA1 PJA2 PKD1 PLAA PLK1 PLK3 PMAIP1 PML PPEF1 PPP2R5C PRAME PRAMEF1 PRAMEF10 PRAMEF11 PRAMEF12 PRAMEF13 PRAMEF14 PRAMEF15 PRAMEF17 PRAMEF18 PRAMEF19 PRAMEF2 PRAMEF20
PRAMEF22 PRAMEF25 PRAMEF26 PRAMEF27 PRAMEF33 PRAMEF4 PRAMEF5 PRAMEF6 PRAMEF7 PRAMEF8 PRAMEF9 PRICKLE1 PRKACA PRKCG PRKN PRPF19 PSEN1 PSMA1 PSMA2 PSMA3 PSMA4 PSMA5 PSMA6 PSMA7 PSMA8
PSMB1 PSMB10 PSMB11 PSMB2 PSMB3 PSMB4 PSMB5 PSMB6 PSMB7 PSMB8 PSMB9 PSMC1 PSMC2 PSMC3 PSMC4 PSMC5 PSMC6 PSMD1 PSMD10 PSMD11 PSMD12 PSMD13 PSMD14 PSMD2 PSMD3
PSMD4 PSMD6 PSMD7 PSMD8 PSME1 PSME2 PSME3 PSME3IP1 PSME4 PSMF1 RAB40A RAB40B RAB40C RACK1 RAD23A RAD23B RANBP10 RANBP9 RBCK1 RBX1 RCHY1 RCN3 RFFL RFPL1 RHBDD1
RHBDD2 RHBDF1 RHOBTB3 RIOK3 RMND5A RMND5B RNF10 RNF103 RNF115 RNF121 RNF122 RNF126 RNF139 RNF145 RNF175 RNF180 RNF181 RNF185 RNF186 RNF187 RNF216 RNF34 RNF4 RNF41 RNF5
RNF7 RNFT1 RNFT2 RPL11 RYBP SEC61B SEL1L SEL1L2 SELENOS SEM1 SET SGTA SH3BGRL SH3RF2 SHARPIN SIAH1 SIAH2 SIAH3 SIK2 SIRT1 SIRT2 SIRT6 SKP1 SKP2 SMAD6
SMAD7 SMURF1 SMURF2 SOCS2 SOCS4 SOCS5 SOCS6 SOCS7 SPOP SPOPL SPSB1 SPSB2 SPSB3 SPSB4 STK33 STT3B STUB1 STYX SUMO1 SUMO2 SVIP SYVN1 TAF1 TAF9 TBL1X
TBL1XR1 TBX21 TCF25 TF TLK2 TMEM129 TMEM259 TMEM67 TMF1 TMTC3 TMUB1 TMUB2 TMX1 TNFAIP1 TOPORS TOR1A TRAF4 TREM2 TRIB1 TRIB2 TRIB3 TRIM13 TRIM2 TRIM21 TRIM25
TRIM26 TRIM28 TRIM3 TRIM36 TRIM39 TRIM45 TRIM48 TRIM71 TRIM72 TRIM9 TRIP12 TRIP4 TRPC4AP TSPAN17 TTC36 UBAC2 UBB UBE2A UBE2B UBE2C UBE2D1 UBE2D3 UBE2G1 UBE2G2 UBE2J1
UBE2J2 UBE2N UBE2S UBE2U UBE2W UBE3A UBE3D UBE4A UBE4B UBQLN1 UBQLN2 UBQLN3 UBQLN4 UBR1 UBR2 UBR3 UBR4 UBR5 UBR7 UBXN1 UBXN10 UBXN11 UBXN2A UBXN2B UBXN4
UBXN6 UBXN7 UBXN8 UCHL1 UCHL5 UFD1 UFL1 USP13 USP14 USP19 USP25 USP26 USP38 USP44 USP5 USP7 USP9X VCP VCPKMT VHL WAC WDR26 WFS1 WWP1 WWP2
XBP1 XPO1 YOD1 YPEL5 ZER1 ZFAND2A ZFAND2B ZNF418 ZNF574 ZNF598 ZNRD2 ZNRF1 ZNRF2 ZNRF4 ZSWIM8 ZYG11B
